PMC11241178__F8
Homo sapiens, Harmonizome dataset PFOCR Pathway Figure Associations 2024

Target pathway analysis of cordycepin combined with doxorubicin against breast cancer (Pathway Figure Optical Character Recognition, )

Study: PMC11241178
Link: https://pfocr.wikipathways.org/figures/PMC11241178__F8.html
Set type: pathway
Association: protein-pathway associations extracted from figures in published literature
Measurement: association by literature curation

Genes (14):
- CASP3 (caspase 3)
- CASP8 (caspase 8)
- CCL2 (C-C motif chemokine ligand 2)
- CFLAR (CASP8 and FADD like apoptosis regulator)
- CXCL1 (C-X-C motif chemokine ligand 1)
- ICAM1 (intercellular adhesion molecule 1)
- ITCH (itchy E3 ubiquitin protein ligase)
- JUNB (JunB proto-oncogene, AP-1 transcription factor subunit)
- MAP3K7 (mitogen-activated protein kinase kinase kinase 7)
- MMP3 (matrix metallopeptidase 3)
- MMP9 (matrix metallopeptidase 9)
- NFKB1 (nuclear factor kappa B subunit 1)
- TNF (tumor necrosis factor)
- TRADD (TNFRSF1A associated via death domain)
